Relations of Homo sapiens URB2 in curated interaction databases, through Pathway Commons

URB2 interacts with ABT1 (BioGRID) [PMID 33961781]; ANLN (BioGRID) [PMID 31586073]; ANOS1 (BioGRID) [PMID 33961781]; APLNR (BioGRID) [PMID 33961781]; APOBEC3C (BioGRID) [PMID 33961781]; AQP3 (BioGRID) [PMID 33961781]; ATP6AP2 (IntAct/BioGRID) [PMID 26496610]; BAG3 (BioGRID) [PMID 23824909]; BIRC3 (BioGRID) [PMID 30948266]; CCDC59 (IntAct/BioGRID) [PMID 28514442, 33961781]; CDC42 (BioGRID) [PMID 31871319]; CSNK2A1 (BioGRID) [PMID 35271311]; DCPS (BioGRID) [PMID 29478914]; DDX21 (BioGRID) [PMID 33961781]; DGCR2 (BioGRID) [PMID 33961781]; EIF2AK2 (IntAct/BioGRID) [PMID 32707033]; ESR1 (IntAct/BioGRID) [PMID 31527615]; ESR2 (BioGRID) [PMID 29509190]; FFAR1 (BioGRID) [PMID 33961781]; FGF3 (IntAct/BioGRID) [PMID 28514442, 33961781]; FGFBP1 (BioGRID) [PMID 33961781]; FKBP5 (BioGRID) [PMID 35271311]; FOXA1 (BioGRID) [PMID 27926873]; GPR182 (BioGRID) [PMID 33961781]; GYPA (BioGRID) [PMID 33961781].
URB2 interacts with H1-2 (BioGRID) [PMID 33961781]; IFI16 (BioGRID) [PMID 25693804]; ILF3 (BioGRID) [PMID 33961781]; ILVBL (BioGRID) [PMID 33961781]; LMBR1L (BioGRID) [PMID 31073040]; LMNA (BioGRID/HPRD) [PMID 15265697]; LMNB1 (BioGRID/HPRD) [PMID 15265697]; MACROH2A2 (IntAct/BioGRID) [PMID 28514442, 33961781]; MAGEB2 (BioGRID) [PMID 33961781]; MECP2 (IntAct/BioGRID) [PMID 28514442, 33961781]; MGARP (BioGRID) [PMID 33961781]; MNDA (IntAct/BioGRID) [PMID 25665578]; MYC (BioGRID) [PMID 29467282, 36424410]; NIFK (BioGRID) [PMID 34079125]; NOL8 (IntAct/BioGRID) [PMID 28514442, 33961781]; NOP2 (BioGRID) [PMID 33961781]; NOP56 (IntAct/BioGRID) [PMID 26496610, 34079125]; NR3C1 (BioGRID) [PMID 31182584]; OBSL1 (BioGRID) [PMID 24711643]; OPALIN (BioGRID) [PMID 33961781]; OPRM1 (IntAct/BioGRID) [PMID 28514442, 33961781]; PARP1 (BioGRID) [PMID 34079125]; PLEC (IntAct/BioGRID) [PMID 30021884]; PLEKHA4 (BioGRID) [PMID 31091453]; POLR1G (BioGRID) [PMID 34079125].
URB2 interacts with PRC1 (BioGRID) [PMID 31586073]; PRKRA (BioGRID) [PMID 33961781]; RBM34 (IntAct/BioGRID) [PMID 28514442, 33961781]; RBM4 (IntAct/BioGRID) [PMID 28514442, 33961781]; REXO4 (BioGRID) [PMID 33961781]; RNF4 (BioGRID) [PMID 29180619]; RPL13 (BioGRID) [PMID 33961781]; RPL13A (BioGRID) [PMID 33961781]; RPL14 (BioGRID) [PMID 26186194]; RPL15 (BioGRID) [PMID 33961781]; RPL18A (IntAct/BioGRID) [PMID 28514442, 33961781]; RPL23A (BioGRID) [PMID 33961781]; RPL23AP32 (BioGRID) [PMID 33961781]; RPL28 (BioGRID) [PMID 33961781]; RPL3 (BioGRID) [PMID 33961781]; RPL31 (BioGRID) [PMID 34079125]; RPL36 (BioGRID) [PMID 33961781]; RPL4 (BioGRID) [PMID 33961781]; RPLP0 (BioGRID) [PMID 33961781]; RPS24 (BioGRID) [PMID 34079125]; RPS6 (BioGRID) [PMID 34079125]; RRP1B (IntAct) [PMID 20926688]; RRP8 (IntAct/BioGRID) [PMID 28514442, 33961781]; SCN3B (IntAct/BioGRID) [PMID 28514442, 33961781]; SCP2 (IntAct/BioGRID) [PMID 30021884].
URB2 interacts with SIRT7 (BioGRID) [PMID 22586326]; SLAMF1 (BioGRID) [PMID 26186194, 33961781]; SORT1 (IntAct/BioGRID) [PMID 26496610]; SPSB4 (BioGRID) [PMID 33961781]; SRPK1 (IntAct/BioGRID) [PMID 32707033]; SRPK2 (IntAct/BioGRID) [PMID 32707033, 33961781]; STAU1 (BioGRID) [PMID 30948266]; TAX1BP1 (BioGRID) [PMID 33545068]; TRIM28 (BioGRID) [PMID 29955894]; TRIM67 (BioGRID) [PMID 36215168]; VIRMA (BioGRID) [PMID 29507755]; VSIG1 (IntAct/BioGRID) [PMID 28514442, 33961781]; WDR89 (BioGRID) [PMID 33961781]; ZNF330 (BioGRID) [PMID 34079125]; ZNF467 (BioGRID) [PMID 33961781]; ZNF48 (BioGRID) [PMID 33961781]; ZNF512 (IntAct/BioGRID) [PMID 28514442, 33961781].